Organism: Homo sapiens
Source: LncTarD

Positively regulated targets (1):
- MALAT1 (metastasis associated lung adenocarcinoma transcript 1): Breast cancer, cell growth(+); PMID 31382922

Regulator (lncRNA or gene): TALAM1 (TALAM1 transcript, MALAT1 antisense RNA)
